Gene list: BIOCARTA_BARRESTIN_SRC_PATHWAY
Species: Mus musculus
Database: MSigDB 2026.2.Mm, BioCarta pathways
Description: Roles of b-arrestin-dependent Recruitment of Src Kinases in GPCR Signaling. The binding of -arrestins to agonist-occupied GPCRs coincides with the recruitment of Src family tyrosine kinases, including c-Src, Hck and c-Fgr (Src-TK), to the receptor-arrestin complex. Several signaling events have been reported to involve -arrestin-dependent Src recruitment. These include the regulation of clathrin-dependent 2-adrenergic receptor endocytosis by tyrosine phosphorylation of dynamin, Ras-dependent activation of the ERK1/2 MAP kinase cascade and stimulation of cell proliferation by 2-adrenergic and neurokinin NK1 receptors, and stimulation of chemokine CXCR1 receptor-mediated neutrophil degranulation

Members (17):
- Hras (Hras proto-oncogene, GTPase)
- Fgr (FGR proto-oncogene, Src family tyrosine kinase)
- Mapk1 (mitogen-activated protein kinase 1)
- Map2k2 (mitogen-activated protein kinase kinase 2)
- Kcna2 (potassium voltage-gated channel, shaker-related subfamily, member 2)
- Raf1 (Raf1 proto-oncogene, serine/threonine kinase)
- Kcna3 (potassium voltage-gated channel, shaker-related subfamily, member 3)
- Dnm1 (dynamin 1)
- Plcb1 (phospholipase C, beta 1)
- Kcna4 (potassium voltage-gated channel, shaker-related subfamily, member 4)
- Adcy1 (adenylate cyclase 1)
- Mapk3 (mitogen-activated protein kinase 3)
- Hck (Hck proto-oncogene, Src family tyrosine kinase)
- Grk2 (G protein-coupled receptor kinase 2)
- Gnas (GNAS complex locus)
- Arrb1 (arrestin, beta 1)
- Map2k1 (mitogen-activated protein kinase kinase 1)
